forebrain anterior/posterior pattern specification
Danio rerio, Gene Ontology annotations

The creation of specific areas of progenitor domains along the anterior-posterior axis of the developing forebrain.

Identifier: GO:0021797
Synonyms: forebrain anterior-posterior pattern specification
Parent terms: is a anterior/posterior pattern specification; part of forebrain regionalization
Aspect: biological process
Evidence codes: IGI genetic interaction; IMP mutant phenotype

Genes annotated directly (2):
- axin1 (axin 1): acts upstream of or within, IMP PMID:11390362
- cyp26a1 (cytochrome P450 family 26 subfamily A member 1): acts upstream of or within, IGI with cyp26a1, ZFIN:ZDB-MRPHLNO-080501-1 PMID:17998248
